Organism: Homo sapiens
Source: ChEA3 tissue library, lung
Content: genes co-expressed with the factor in samples of this tissue

Co-expressed genes (300):
RP11-464D20.2, SRP54-AS1, ZNF845, RP11-434D12.1, ZNF497, CFL1, ZNF600, SYNJ2BP-COX16, CTD-2290C23.2, ZSCAN26, ZNF563, RP11-701I24.1, ST13P5, RP11-465N4.2, MTF2, ZNF490, RPL21P112, RP11-771F20.1, TMEM14DP, RP11-260N14.1, ASNSD1, SNAPC1, RRN3P2, PEX2, RP11-151F5.2,
HMGB1P45, MLIP, TIMM8B, SPRYD3, RCVRN, NPM1P33, AC006335.11, ZNF564, TMEM14B, ZNF14, ZIK1, FGF9, RBM48, COMMD10, DDX50, SMARCE1P1, RP11-401E5.2, GS1-114I9.3, OBI1, RALBP1, PHKG1, ZNF550, CREB1, RP5-994D16.12, ZNF28,
RP11-305B6.1, TBCC, ZNF267, CTC-329H14.1, ZNF22, RP11-108M9.5, MRPS31P5, SPDYE21, GNB1L, GCSHP3, RP11-23J9.6, SERGEF, TSTD3P, C6orf47, GSTM4, GPN1, HSPA8P18, PPP1R2, GSTT4, ANKRD49, EIF5AP2, ANTXRLP1, ZNF443, RP11-343C2.9, KBTBD12,
TSGA13, RPS6P20, RP11-546B8.5, LENG9, POLR1H, SLC7A9, ZNF701, SMURF2P1, ZNF718, ZNF761, C21orf91, CTRL, RPL21P2, NPM1P39, EEF1A1P7, RBM41, WASHC2EP, RP11-3D23.1, EIF5P1, AC005086.1, RPL23AP11, TMEM260, CINP, RP11-756A22.7, ZNF627,
SMIM26, ZNF394, TTC36, TRGV1, CBR3, RIOX1, MTND1P15, LRRC58, NT5C1B, RP11-212P7.1, MRPS31P4, ST3GAL1P1, MRPL47, RP11-74M13.5, CH17-385C13.2, AOC4P, RP11-43F13.1, ZNF699, GPAA1P2, PSMF1, ZNF790, SCAMP1, RP11-73B2.6, LCORL, B3GALNT1P1,
ENPP7P4, VPS11, WASHC2FP, ZFP90, RP11-15H20.8, PGBD4P3, MDP1, DNAAF8, TMEM191B, EEF1A1P4, GS1-259H13.13, PDXDC2P, PRR34, COQ10B, RP11-529H20.3, ZNF136, RP3-342P20.2, AC130709.1, SRP72P2, YTHDF3, AC092835.2, CASP8AP2, RP11-763B22.3, SAA2-SAA4, PA2G4P4,
TEN1, ZNF468, HMGB3P20, RP11-403I13.4, TAS2R12P, RP11-274B21.13, BCL2L13, TMEM179B, SVIL2P, MTERF1, RP1-37E16.12, TMEM128, LGALS17A, PARGP1, LINC00674, BMS1P4, MRPS6, ZNF613, HNRNPCP2, MMAA, TMEM216, RPS21P4, RP11-605P22.1, SIGLEC17P, CUL5,
RP11-613H2.1, RP11-15B24.3, ZNF101P2, RP11-506B6.7, PDCD2, ABRACL, RPSAP41, PFN1P4, GS1-124K5.8, AP4B1, RP11-834C11.7, RP5-1125M8.3, GLUD1P2, BMS1P21, OMA1, SASH3, PLG, RP11-1277A3.2, ZFHX4, PIGH, RP11-206L10.8, MRPL35P3, IGSF22, VENTXP6, BMS1P7,
NCBP3, HDDC2, PFN1P8, RP3-461F17.3, PDE4DIPP4, RPL23AP53, TAF12, RP11-23J9.7, COX7BP2, HMGN2P36, ENPP7P5, RP11-569A2.2, CTD-2285G11.1, CSPG4P5, RP11-119D9.4, ABT1, ADAM21, GLUD1P6, BNIP1, AC092798.2, COL27A1, ZNF415, DENND2D, RP11-403I13.9, RP11-100G15.12,
RP11-113C12.4, CCDC196, RP11-382B18.5, FTCDNL1, PRR13P1, ANKRD18CP, LINC03124, RP11-104G3.2, AGAP14P, CHMP4A, RABGGTA, OR7E101P, RPL23AP74, DHRS7, FAM238A, AC007283.4, ZNF815P, RP11-353N4.5, MIPEPP3, OR6U2P, MBL3P, BCRP1, RP11-402G3.5, ZNF140, RP11-307N16.6,
HCG22, AC073135.8, CICP6, MRPS6P2, AC093063.2, RP13-228J13.10, AC055876.1, LAP3, AQP2, PDZK1P1, RP11-727A23.8, RP11-231C14.6, CTC-312O10.2, AC005779.2, RP11-672F9.1, RP11-741G21.1, RP11-477J21.2, GPR79P, DEFB109B, RP11-697N18.3, SIGLEC22P, RP4-583P15.14, FAM74A3, LGALS9DP, RP11-84A14.6,
PZP2P, APBA3, OR52H2P, RP11-131M6.1, FAM25A, PPA2, RP1-172H20.4, NIPA2P1, ZNF417, PTP4A1P6, AC131097.4, OR5BK1P, CLDN34, AL365273.1, IFITM4P, TMEM191A, RP11-346J10.2, RP13-644M16.4, ZNF174, RPL23AP34, RP5-937E21.8, OR2A42, CYP4A26P, OR5BA1P, FAM25BP

Transcription factor: ZNF816 (zinc finger protein 816)
